TRGC2 (Homo sapiens): relations recorded in curated interaction databases

TRGC2 is in a complex with CD247 (IntAct) [PMID 14681455, 16418397, 23348415, 28920588, 30976362, 31461748]; CD3E (IntAct) [PMID 14681455, 16418397, 23348415, 28920588, 30976362, 31461748]; CD3G (IntAct) [PMID 14681455, 16418397, 23348415, 28920588, 30976362, 31461748]; TRDC (IntAct) [PMID 14681455, 16418397, 23348415, 28920588, 30976362, 31461748].